notochordal ossification
Danio rerio, ZFIN single-gene phenotypes, by affected structure or process

Perichordal bone that surrounds the anterior tip of the notochord.

Identifier: ZFA:0001631
Parent terms: is a anatomical entity; is a perichordal bone
Aspect: zebrafish anatomy

Genes whose perturbation gives this phenotype (2):
- tgfb3 (transforming growth factor, beta 3): (ossified) SING + MO1-tgfb3 + MO2-tgfb3 ZDB-PUB-100427-5
- tmem38b (transmembrane protein 38B): (bone mineralization decreased process quality) tmem38b<upv4/upv4> (AB) ZDB-PUB-230210-22
